Organism: Homo sapiens
Source: Probes & Drugs

Targets (44):
- ABCB11 (ATP binding cassette subfamily B member 11): biochemical pActivity 5.8; cellular pActivity 4.43
- ABCC2 (ATP binding cassette subfamily C member 2): cellular pActivity 4.07
- ABCC3 (ATP binding cassette subfamily C member 3): cellular pActivity 4.34
- ABCC4 (ATP binding cassette subfamily C member 4 (PEL blood group)): cellular pActivity 5.19
- ADORA1 (adenosine A1 receptor): biochemical pActivity 4.82
- ADORA2A (adenosine A2a receptor): biochemical pActivity 4.58
- ADORA3 (adenosine A3 receptor): biochemical pActivity 4.7
- ADRA1A (adrenoceptor alpha 1A): cellular pActivity 4.6
- ADRA2B (adrenoceptor alpha 2B): biochemical pActivity 5.12
- ADRA2C (adrenoceptor alpha 2C): biochemical pActivity 5.09
- ADRB1 (adrenoceptor beta 1): biochemical pActivity 4.58
- AGTR1 (angiotensin II receptor type 1): biochemical pActivity 5.82
- AKR1A1 (aldo-keto reductase family 1 member A1): biochemical pActivity 5.58; cellular pActivity 6.04
- AKR1B1 (aldo-keto reductase family 1 member B): inhibitor; biochemical pActivity 7.02; cellular pActivity 7.0; drug target
- AKR1B10 (aldo-keto reductase family 1 member B10): biochemical pActivity 6.94; cellular pActivity 6.48
- AKR1B7: biochemical pActivity 5.92
- AVPR1A (arginine vasopressin receptor 1A): biochemical pActivity 4.55
- CHRM1 (cholinergic receptor muscarinic 1): biochemical pActivity 4.92
- CHRM3 (cholinergic receptor muscarinic 3): biochemical pActivity 4.8
- CHRNA4 (cholinergic receptor nicotinic alpha 4 subunit): biochemical pActivity 4.55
- CYP4A11 (cytochrome P450 family 4 subfamily A member 11): inhibitor; biochemical pActivity 5.74
- DRD2 (dopamine receptor D2): biochemical pActivity 5.04
- DRD3 (dopamine receptor D3): biochemical pActivity 4.92
- FBXO3 (F-box protein 3): biochemical pActivity 4.7
- GSK3B (glycogen synthase kinase 3 beta): biochemical pActivity 7.68
- HRH1 (histamine receptor H1): biochemical pActivity 4.96
- HTR1A (5-hydroxytryptamine receptor 1A): cellular pActivity 4.68
- HTR2C (5-hydroxytryptamine receptor 2C): biochemical pActivity 5.19
- HTR3A (5-hydroxytryptamine receptor 3A): biochemical pActivity 4.89
- LMNA (lamin A/C): biochemical pActivity 4.5
- MAPT (microtubule associated protein tau): biochemical pActivity 5.1
- NPC1 (NPC intracellular cholesterol transporter 1): biochemical pActivity 5.45
- NR1H4 (nuclear receptor subfamily 1 group H member 4): biochemical pActivity 5.4
- NR1I2 (nuclear receptor subfamily 1 group I member 2): biochemical pActivity 4.82
- NR1I3 (nuclear receptor subfamily 1 group I member 3): biochemical pActivity 5.44
- OPRD1 (opioid receptor delta 1): biochemical pActivity 5.05
- OPRK1 (opioid receptor kappa 1): biochemical pActivity 4.55
- PDE4D (phosphodiesterase 4D): biochemical pActivity 4.96
- SLC29A1 (solute carrier family 29 member 1 (Augustine blood group)): biochemical pActivity 4.82
- SLC6A2 (solute carrier family 6 member 2): biochemical pActivity 4.82
- SLC6A3 (solute carrier family 6 member 3): biochemical pActivity 4.7
- SLC6A4 (solute carrier family 6 member 4): biochemical pActivity 4.96
- SORD (sorbitol dehydrogenase): biochemical pActivity 4.17
- TBXA2R (thromboxane A2 receptor): biochemical pActivity 4.57

Compound: EPALRESTAT
